PBX2 (PBX homeobox 2)
Homo sapiens, ChEA3 tissue library, colon

Content: genes co-expressed with the factor in samples of this tissue

Co-expressed genes (300):
RGL2, DENND4B, SNN, PACS1, IQSEC1, HDAC7, AMPD2, GRAMD1A, MSL1, PHF1, AGER, PPP1R18, PREX1, FLOT2, CDC42SE1, PLEKHO2, PPM1M, ANKRD13D, ZNF467, PHC2, PLPPR2, XPO6, COTL1, RASA3, MOB3A,
RNF166, AGAP2, SIPA1, ARHGEF1, FMNL1, TGFB1, MAP3K3, RARA, TYK2, GNAI2, VSIR, TBKBP1, CRTC2, ZDHHC18, LDB1, RP11-206L10.2, EML3, CSK, RASSF2, STAT5B, CNN2, NLRP1, GABBR1, HCLS1, DENND5A,
GPSM3, PIK3CD, STK10, DEF8, SEMA4D, ZYX, ADAM8, RASAL3, PRKACA, UBE2R2, SYNGAP1, PLCB2, DGKZ, ARHGAP45, RASGRP2, PLEKHM2, P2RY8, HLA-E, LYN, PRR14, NCF1B, TMEM121B, GIMAP1-GIMAP5, SAP25, CARMIL2,
CIC, PPP1R9B, RIN3, ATG16L2, ARRB2, APBB1IP, SEPTIN6, ABCA7, LRCH4, ABTB1, XKR8, MRTFA, LAPTM5, EVI2B, ARHGAP30, LCP1, STX16-NPEPL1, OTUD5, TINF2, VAV1, MYO1F, RNF31, FGR, RP4-669L17.8, MBOAT7,
UBXN6, INPPL1, NCF2, ITGAL, OSCAR, ARAP1, ARHGDIB, VAMP2, TNK2, SUN2, S1PR4, CORO1A, PHC1, SH2B2, CSNK1G2, TBC1D10C, GLT1D1, PNMA3, PRKCB, PIK3R5, ORAI1, FGD3, TNFRSF1B, SASH3, ITGAX,
CARD11, RP11-34P13.15, FAM78A, TNFAIP2, CBFA2T3, ADGRG3, RIPOR2, HRH2, CRTC1, ARHGAP4, MNDA, DEF6, USF2, ITGAM, KMT2B, SELL, YPEL3, FAM157A, BTK, MAN2A2, HLA-C, JAK3, SH2D3C, ICAM3, R3HDM4,
C11orf21, SEPTIN9, SIGLEC5, LINGO3, SGSM2, EVL, PRKD2, LILRB2, LRRK2, GIMAP7, TNFRSF10C, LILRA1, TLR8, ZNF671, ADGRE5, LTB4R, CCM2, HCK, ATP6V1B2, RGS19, TMEM71, RASSF1, CPPED1, NFAM1, RXRB,
PCP2, MYO9B, LPAR2, CMTM2, CYTH4, RNF44, ZNF276, ZNF319, KCNAB2, RASGRP4, LILRA6, NADK, NCF1C, ATXN7L3, CD53, LTB, THEMIS2, KIF21B, IRF5, NOD2, CD37, HLA-A, PLCG1, EVI2A, RGS2,
LLNLF-173C4.1, CXCR1, SHFL, RP11-1094M14.8, BTN3A1, IKZF1, PPP6R1, BCL6, GYPC, DENND3, FCGR3A, CASP4, PCBP1, FUT7, WAS, GNG2, ALPL, P2RY13, GPR27, ACAP1, CD48, CLEC12B, GRK6, VNN2, GIMAP6,
TAGAP, TBC1D25, CLEC12A, KLHL22, FPR1, MARCHF9, SLC12A9, HK3, TRBC2, RNF149, TRBV7-9, NME8, RGS18, LILRB3, SLC44A2, SSTR3, GRK2, WDTC1, CXCR2, ULK1, BASP1, MFNG, CRTC3, PHF21A, NATD1,
IFI16, TCF7, FES, FBXO7, ZNF592, SPI1, RGS14, RELT, TRBC1, LRRC4, ELMO2, SIGLEC9, LILRA2, OGFR, ETS1, CXorf65, AKNA, TSPAN32, TLR2, PTPRC, MAU2, RFLNB, PSTPIP1, FCMR, SRGN,
ARHGAP9, BTN3A3, PRMT2IP, HHEX, CLCN7, LAT2, LLNLF-173C4.2, TRAC, RAB37, CDKN1B, PGS1, OR52K3P, TREML2, MAL, GIMAP4, MBD6, MXD4, PHOSPHO1, TRAV12-1, NRGN, FOLR3, ADORA2A, SLC25A37, TMC6, FLOT1
